# regulation of Wnt signaling pathway (GO:0030111)

Organism: Caenorhabditis elegans
Source: WormEnrichr library GO Biological Process GeneRIF Predicted zscore
Set type: genes predicted for the term from their co-expression with genes already linked to it

Genes (200):
afd-1, agr-1, ags-3, aqp-2, arrd-4, atf-2, atf-6, baz-2, bed-2, bet-2, C05A9.2, C05D9.7, C05E11.3, C06A6.2, C06B8.7, C16H3.3, C17H11.6, C34F6.9, C52B9.8, cam-1, cbp-1, cdh-9, cec-1, ced-11, ceh-20,
ceh-27, ceh-58, ceh-6, ceh-86, cey-1, cfz-2, chd-3, chd-7, chts-1, cls-3, cnt-2, coh-1, col-121, cpg-24, crb-1, cst-1, cutl-28, cwn-2, daf-1, daf-19, ddr-1, ddr-2, dex-1, dgn-1, din-1,
dip-2, dlg-1, dpy-17, dpy-21, dpy-22, dpy-27, dsh-1, dyf-7, ebax-1, efn-4, egl-27, egl-46, epc-1, epg-7, exc-4, eya-1, F11D5.1, F13C5.2, F14B4.1, F20C5.6, F31A3.5, F33E2.5, F35D2.3, F38B6.6, F46H5.4,
F47G4.4, F52G3.1, F53B3.5, F57A8.1, F57G12.1, F58H1.5, F59C12.3, faxc-1, fbxc-51, flcn-1, fox-1, ftt-2, gei-4, gldi-4, gogo-1, grdn-1, ham-2, hbl-1, hmg-11, hmp-1, hmr-1, hpk-1, hst-3.2, ifa-3, igcm-3,
ina-1, inx-3, irx-1, jmjd-3.1, K01A2.3, K09F5.6, kal-1, ldb-1, let-19, let-418, let-526, lgl-1, lin-17, lin-66, lrch-1, lron-11, M03D4.4, mab-20, madd-2, magi-1, marc-4, mbk-2, mec-8, mel-11, mig-10,
mig-15, miz-1, mls-2, mnp-1, nab-1, ncam-1, ncx-3, nhr-25, nlr-1, nsy-1, nsy-4, osg-1, pat-9, pbrm-1, pha-4, plx-2, pqn-41, pqn-80, pros-1, ptp-3, ptr-25, ptrn-1, pxd-1, R02D5.1, R03H10.2,
R148.5, rabr-1, rga-2, rhgf-2, rig-1, sax-3, scd-1, sdn-1, set-19, skr-21, somi-1, sor-1, spat-3, spc-1, sto-1, sup-12, sup-37, swsn-4, syd-2, syd-9, syg-2, T09B4.5, T26C12.3, tbx-2, tcl-2,
tlp-1, toca-1, tol-1, tsp-17, tsp-21, ttbk-7, ttx-1, ttyh-1, unc-130, unc-5, unc-6, unc-62, unc-84, vab-23, vab-3, W03G11.4, W04A8.4, Y119C1B.10, Y49A10A.2, Y71A12B.18, zag-1, zfp-1, zig-10, ZK287.1, ZK512.1
